Gene list: PEG-ASPARAGINASE HYPERSENSITIVITY WO ENZYME ACTIVITY IN CHILDHOOD ALL
Species: Homo sapiens
Database: Enrichr library GWAS Catalog 2025
Set type: genes mapped to variants associated with a trait
Resource: https://www.ebi.ac.uk/gwas

Genes (13):
HLA-DQB1 LGR6 BCAT1 BMAL1 ZNF232 CNOT3 CDHR3 POU4F3 HLA-DRB1 HLA-DQA1 ZFP3 USP6 HS3ST4
